Organism: Pseudomonas aeruginosa PAO1
Source: Gene Ontology annotations
Aspect: molecular function
Evidence codes: IEA electronic annotation

Genes annotated directly (1):
- gdhA: enables, IEA

Further genes annotated to more specific terms (1):
gdhB

GO term: L-glutamate dehydrogenase [NAD(P)+] activity
Catalysis of the reaction: L-glutamate + NAD(P)+ + H2O = 2-oxoglutarate + NH4+ + NAD(P)H + H+.
Identifier: GO:0004353
Synonyms: L-glutamate:NAD(P)+ oxidoreductase (deaminating)
Parent terms: is a amino-acid dehydrogenase [NAD(P)+] activity
Child terms with annotated genes: L-glutamate dehydrogenase (NAD+) activity (1); L-glutamate dehydrogenase (NADP+) activity (1)
